GO term: complement activation, lectin pathway
Species: Mus musculus
Database: Gene Ontology annotations
Description: Any process involved in the activation of any of the steps of the lectin pathway of the complement cascade which allows for the direct killing of microbes and the regulation of other immune processes.
Identifier: GO:0001867
Synonyms: complement cascade, lectin pathway
Parent terms: is a complement activation; is a innate immune response
Aspect: biological process
Evidence codes: IBA biological aspect of ancestor; IDA direct assay; IEA electronic annotation; IGI genetic interaction; IMP mutant phenotype; ISO sequence orthology; ISS sequence or structural similarity

Genes annotated directly (17):
- Fcnb (ficolin B): involved in, ISS; IBA; IEA
- C1s2 (complement component 1, s subcomponent 2): involved in, IEA
- Masp2 (MBL associated serine protease 2): acts upstream of or within, IDA PMID:16328467; ISO | involved in, IBA; IEA; ISO
- C1s1 (complement component 1, s subcomponent 1): involved in, IEA
- C4a (complement C4A): involved in, ISS
- Colec10 (collectin sub-family member 10): involved in, IEA; ISO
- C4b (complement C4B): involved in, ISS
- Colec11 (collectin sub-family member 11): involved in, ISS; ISO
- Mbl1 (mannose-binding lectin (protein A) 1): acts upstream of or within, IDA PMID:15148336; IGI with Mbl2 PMID:15148336 | involved in, ISO; IEA
- Mbl2 (mannose-binding lectin (protein C) 2): acts upstream of or within, IDA PMID:15148336; IGI with Mbl1 PMID:15148336; IMP PMID:15148336; ISO | involved in, IEA; ISO
- Hc (hemolytic complement): involved in, ISS; ISO
- C2 (complement C2): involved in, ISS; ISO
- AI182371 (expressed sequence AI182371): involved in, ISO
- Fcna (ficolin A): involved in, IBA | acts upstream of or within, IDA PMID:16328467
- C3 (complement component 3): acts upstream of or within, ISO | involved in, ISS; ISO
- Krt1 (keratin 1): involved in, IEA; ISO
- Masp1 (MBL associated serine protease 1): acts upstream of or within, ISO | involved in, IMP PMID:18424734; IMP PMID:31399515; ISS; IBA; 2 more
